# nephrotic syndrome type 24

Organism: Mus musculus
Source: Alliance of Genome Resources disease annotations
Evidence codes: IEA electronic annotation

A familial nephrotic syndrome characterized by onset of proteinuria and hypoalbuminemia in early childhood, although onset in the second decade has been reported. that has material basis in homozygous or compound heterozygous mutation in the DAAM2 gene on chromosome 6p21.

Associated genes (1):
- Daam2 (dishevelled associated activator of morphogenesis 2): implicated via orthology, IEA based on DAAM2 (Hsa)

Identifier: DOID:0061194
Synonyms: DAAM2-RELATED CONDITION; NPHS24
Parent terms: is a autosomal recessive disease; is a familial nephrotic syndrome
